Posterior lobe, Pituitary
Mus musculus, singleCellBase

Papers: Pioneer and nonpioneer factor cooperation drives lineage specific chromatin opening
Tissue: Pituitary

Markers, PMID 31444346 (1):
- Nkx2-1 (NK2 homeobox 1)
